Disease: infantile onset multisystem autoimmune disease 1
Species: Xenopus tropicalis
Database: Alliance of Genome Resources disease annotations
Description: An infantile onset multisystem autoimmune disease characterized by early childhood onset of a spectrum of autoimmune disorders affecting multiple organs that has material basis in heterozygous gain of function mutation in the STAT3 gene on chromosome 17q21.
Identifier: DOID:0061160
Synonyms: ADMIO1; STAT3-related early-onset multisystem autoimmune disease
Parent terms: is a autosomal dominant disease; is a infantile onset multisystem autoimmune disease
Evidence codes: IEA electronic annotation

Associated genes (2):
- stat3 (signal transducer and activator of transcription 3 gene 1): implicated via orthology, IEA based on STAT3 (Hsa)
- stat3.2 (signal transducer and activator of transcription 3, gene 2): implicated via orthology, IEA based on STAT3 (Hsa)
